microRNA set: GnRH signaling pathway
Species: Homo sapiens
Database: miEAA, miRPathDB KEGG mature

microRNAs (45):
hsa-miR-7-5p, hsa-miR-452-5p, hsa-miR-6786-3p, hsa-miR-520g-5p, hsa-miR-4539, hsa-miR-7107-3p, hsa-miR-1909-3p, hsa-miR-196b-5p, hsa-miR-1268b, hsa-miR-3142, hsa-miR-193a-3p, hsa-miR-143-3p, hsa-miR-124-3p, hsa-miR-6753-3p, hsa-miR-6853-5p, hsa-miR-133a-3p, hsa-miR-214-3p, hsa-miR-4711-5p, hsa-miR-585-3p, hsa-miR-204-5p, hsa-miR-145-5p, hsa-miR-181a-5p, hsa-miR-433-3p, hsa-miR-4783-5p, hsa-miR-892b,
hsa-miR-125a-5p, hsa-let-7c-3p, hsa-miR-451a, hsa-miR-668-3p, hsa-miR-6722-3p, hsa-miR-196b-3p, hsa-miR-3134, hsa-miR-23b-3p, hsa-miR-203a-3p, hsa-miR-4632-3p, hsa-miR-5089-3p, hsa-miR-219a-5p, hsa-miR-550a-3p, hsa-miR-19a-3p, hsa-miR-27a-3p, hsa-miR-133b, hsa-miR-224-5p, hsa-miR-1268a, hsa-miR-132-3p, hsa-miR-208b-3p
